Organism: Mus musculus
Source: Gene Ontology annotations
Aspect: biological process
Evidence codes: IBA biological aspect of ancestor; IDA direct assay; IEA electronic annotation; IMP mutant phenotype; ISO sequence orthology; ISS sequence or structural similarity

Genes annotated directly (10):
- Atp2c1 (ATPase, Ca++-sequestering): involved in, ISS; IBA; ISO
- Atp2c2 (ATPase, Ca++ transporting, type 2C, member 2): involved in, IBA
- Slc30a10 (solute carrier family 30, member 10): involved in, IBA; IEA; ISO
- Trpm2 (transient receptor potential cation channel, subfamily M, member 2): acts upstream of or within, IDA PMID:11804595
- Slc41a2 (solute carrier family 41, member 2): involved in, IDA PMID:15809054
- Trpc7 (transient receptor potential cation channel, subfamily C, member 7): acts upstream of or within, IDA PMID:10488066
- Slc11a2 (solute carrier family 11 (proton-coupled divalent metal ion transporters), member 2): involved in, IBA; IEA; ISO
- Mmgt2 (membrane magnesium transporter 2): acts upstream of or within, IDA PMID:18057121
- Slc11a1 (solute carrier family 11 (proton-coupled divalent metal ion transporters), member 1): acts upstream of or within, IMP (occurs in macrophage) PMID:11067873 | involved in, IDA PMID:9730978; IBA; IEA; ISO
- Tmem165 (transmembrane protein 165): involved in, IMP PMID:30622138; IEA; ISO

Further genes annotated to more specific terms (4):
- Ryr2 (ryanodine receptor 2, cardiac)
- Slc39a8 (solute carrier family 39 (metal ion transporter), member 8)
- Slc39a14 (solute carrier family 39 (zinc transporter), member 14)
- Hrh1 (histamine receptor H1)

GO term: manganese ion transport
The directed movement of manganese (Mn) ions into, out of or within a cell, or between cells, by means of some agent such as a transporter or pore.
Identifier: GO:0006828
Parent terms: is a transition metal ion transport
Child terms with annotated genes: manganese ion transmembrane transport (12)
